PMC2920345__F3
Homo sapiens, Harmonizome dataset PFOCR Pathway Figure Associations 2023

Viral tricks to grid-lock the type I interferon system (Pathway Figure Optical Character Recognition, )

Study: PMC2920345
Link: https://pfocr.wikipathways.org/figures/PMC2920345__F3.html
Set type: pathway

Genes (8):
- FEV (FEV transcription factor, ETS family member)
- INS (insulin)
- IRF9 (interferon regulatory factor 9)
- JAK1 (Janus kinase 1)
- SARS1 (seryl-tRNA synthetase 1)
- STAT1 (signal transducer and activator of transcription 1)
- STAT2 (signal transducer and activator of transcription 2)
- TYK2 (tyrosine kinase 2)
